Gene list: Optic atrophy 5
Species: Homo sapiens
Database: Enrichr library Rare Diseases GeneRIF ARCHS4 Predictions
Set type: genes associated with a disease
Resource: https://www.ncbi.nlm.nih.gov/gene/about-generif

Genes (200):
ABHD12 ABTB2 ACTR1A ADGRB2 AGAP1 AGAP3 AKAP6 ANK2 AP3B2 APBA1 APBB1 APLP1 ARL8A ATCAY ATP1A3 ATP2B3 ATP6AP1 ATP6V0A1 ATP6V0E2 ATP6V1H B3GAT1 B4GAT1 BAIAP2 BLCAP BMERB1
BRSK1 BSCL2 BSN C14orf132 CADM3 CADPS CALM1 CAMK2B CD99L2 CDK5R1 CELF3 CEND1 CLASP2 CLCN4 CLIP3 CNP CNTN1 CPLX2 CTIF CTNNA2 DAGLA DCTN1 DIP2C DIRAS2 DLG2
DLG4 DLGAP1 DNAJB5 DNAJC6 DNM1 DOCK3 DPYSL5 DTNA DYNC1I1 EPB41L1 FAIM2 FAM131B FEZ1 FXYD6 GDI1 GNAO1 GPRC5B HPCAL4 INA IPO13 KALRN KCNC2 KCNJ9 KCNQ2 KIF1A
KIF1B KIF3A KIF3C KIF5A KLC1 KLC2 LGI3 LONRF2 LY6H LYNX1 MAP1A MAP1LC3A MAP2 MAPK10 MAPK8IP1 MAPK8IP2 MAPRE3 MAPT MAST1 MSC MVB12B NACAD NALCN NAPB NCAM1
NCDN NCS1 NDFIP1 NDRG4 NFASC NGRN NMNAT2 NRCAM NRXN1 NRXN2 NSG2 OLFM1 P4HTM PCBP4 PCSK1N PDE4DIP PEX5L PLD3 PNMA1 PNMA2 PNMA8A PNMA8B PODXL2 PPFIA3 PPP2R1A
PPP2R2C PPP2R5B PREPL PRRT2 PSD3 PTPN5 RAB3A RAB3C RAB6B RASGRF1 RBP3 RCAN2 REEP2 RGL1 RHBDD2 RIMS3 RLBP1 RP3-403A15.5 RTL8C RTN1 RTN3 RUFY3 RUNDC3A RUSC2 SCAMP5
SCARB2 SCD5 SCN1B SCN2B SCN3B SEMA6B SEPTIN3 SEPTIN4 SERINC1 SEZ6L2 SLC12A5 SLC22A17 SLC2A6 SLC4A8 SLC6A1 SLC6A17 SLC8A2 SNAP25 SNAP91 SPTBN4 SRCIN1 STMN4 STX1B STXBP1 SULT4A1
SV2A SVOP SYN1 SYN2 SYP SYT1 SYT11 TAGLN3 TERF2IP TMEM130 TMEM151A TMEM151B TMEM59L TMOD2 TOLLIP TSPAN7 TTLL7 TUBB2A TUBB3 TUBB4A UCHL1 UNC13A USP11 WI2-1896O14.1 ZNF365
